Organism: Caenorhabditis elegans
Source: Gene Ontology annotations
Aspect: biological process
Evidence codes: IBA biological aspect of ancestor

Genes annotated directly (1):
- rfk-1: involved in, IBA

GO term: riboflavin metabolic process
The chemical reactions and pathways involving riboflavin (vitamin B2), the precursor for the coenzymes flavin mononucleotide (FMN) and flavin adenine dinucleotide (FAD).
Identifier: GO:0006771
Synonyms: riboflavin metabolism; vitamin B2 metabolic process; vitamin B2 metabolism; vitamin G metabolic process; vitamin G metabolism
Parent terms: is a flavin-containing compound metabolic process
Child terms with annotated genes: riboflavin biosynthetic process (1)
